Organism: Dictyostelium discoideum
Source: Gene Ontology annotations
Aspect: molecular function
Evidence codes: IBA biological aspect of ancestor

Genes annotated directly (1):
- cas1: enables, IBA

GO term: lanosterol synthase activity
Catalysis of the reaction: (S)-2,3-epoxysqualene = lanosterol. This is a cyclization reaction that forms the sterol nucleus.
Identifier: GO:0000250
Synonyms: 2,3-epoxysqualene-lanosterol cyclase activity; OSC; oxidosqualene-lanosterol cyclase activity; oxidosqualene:lanosterol cyclase activity
Parent terms: is a oxidosqualene cyclase activity
